# polychromatophilia

Organism: Mus musculus
Source: Mouse Genome Informatics, Mammalian Phenotype annotations of single-gene genotypes

condition characterized by the presence of red blood cells that have an affinity for acid, basic, and neutral stains

Genes whose perturbation gives this phenotype (34):
- Ttc7 (tetratricopeptide repeat domain 7): Ttc7<hea>/Ttc7<hea> PMID:6678340; Ttc7<hea>/Ttc7<hea> PMID:15155459
- Bnip3l (BCL2/adenovirus E1B interacting protein 3-like): Bnip3l<Gt(XT0573)Wtsi>/Bnip3l<Gt(XT0573)Wtsi> PMID:18454133; Bnip3l<tm1Ney>/Bnip3l<tm1Ney> PMID:18048346; Bnip3l<tm1.1Gwd>/Bnip3l<tm1.1Gwd> PMID:17420462
- Hk1 (hexokinase 1): Hk1<dea>/Hk1<dea> PMID:11783948
- Steap3 (STEAP family member 3): Steap3<fred>/Steap3<fred> PMID:18955558
- Hba-x (hemoglobin X, alpha-like embryonic chain in Hba complex): Hba-x<tm1Led>/Hba-x<tm1Led> PMID:9242562
- Gata1 (GATA binding protein 1): Gata1<tm2Sho>/Gata1<tm2Sho> PMID:12149188; Gata1<tm2Sho>/Y PMID:12149188
- Pdgfrb (platelet derived growth factor receptor, beta polypeptide): Pdgfrb<tm1Sor>/Pdgfrb<tm1Sor> PMID:7958864; Pdgfrb<tm2Sor>/Pdgfrb<tm2Sor> PMID:7958864
- Hyal2 (hyaluronoglucosaminidase 2): Hyal2<tm1.1Bfla>/Hyal2<tm1.1Bfla> PMID:18772348
- Ahsp (alpha hemoglobin stabilizing protein): Ahsp<tm1.1Mjwe>/Ahsp<tm1.1Mjwe> PMID:15545996; Ahsp<tm1Mjwe>/Ahsp<tm1Mjwe> PMID:15545996
- Rasa3 (RAS p21 protein activator 3): Rasa3<scat>/Rasa3<scat> PMID:22773809
- Ly6a (lymphocyte antigen 6 family member A): Ly6a<tm2(RUNX1)Grau>/Ly6a<+> PMID:15477599
- Hba-a1 (hemoglobin alpha, adult chain 1): Hba-a1<tm1Led>/Hba-a1<tm1Led> PMID:9242562
- Fech (ferrochelatase): Fech<m1Pas>/Fech<m1Pas> PMID:1939658
- Samd9l (sterile alpha motif domain containing 9-like): Samd9l<tm1Homy>/Samd9l<tm1Homy> PMID:24029230; Samd9l<tm1Homy>/Samd9l<+> PMID:24029230
- Heph (hephaestin): Heph<sla>/Heph<sla> PMID:5903585; Heph<sla>/Y PMID:5903585
- Klf1 (Kruppel-like transcription factor 1 (erythroid)): Klf1<Nan>/Klf1<+> PMID:19409822
- Myo1e (myosin IE): Myo1e<Gt(ROSA)74Sor>/Myo1e<Gt(ROSA)74Sor> PMID:17143286
- Mir451a (microRNA 451a): Mir144/Mir451a<tm1.1Mjwe>/Mir144/Mir451a<tm1.1Mjwe> PMID:20679398
- Hbb-b1 (hemoglobin, beta adult major chain): Hbb-b1<MommeD7>/Hbb-b1<+> PMID:23040355; Hbb-b1<Rbc13>/Hbb-b1<+> PMID:23040355
- Mir144 (microRNA 144): Mir144/Mir451a<tm1.1Mjwe>/Mir144/Mir451a<tm1.1Mjwe> PMID:20679398
- Ank1 (ankyrin 1, erythroid): Ank1<M1Wlst>/Ank1<M1Wlst> PMID:21193012; Ank1<M1Wlst>/Ank1<+> PMID:21193012
- Sgpl1 (sphingosine phosphate lyase 1): Sgpl1<Gt(ROSA)78Sor>/Sgpl1<Gt(ROSA)78Sor> PMID:17143286
- Tpi1 (triosephosphate isomerase 1): Tpi1<rbc19>/Tpi1<rbc19> PMID:29720471
- Exoc6 (exocyst complex component 6): Exoc6<hbd>/Exoc6<hbd> PMID:3960859; Exoc6<hbd>/Exoc6<hbd> PMID:4596202
- Zfp950 (zinc finger protein 950): Zfp950<Gt(ROSA)76Sor>/Zfp950<Gt(ROSA)76Sor> PMID:17143286
- Smap1 (small ArfGAP 1): Smap1<tm1.1Sata>/Smap1<tm1.1Sata> PMID:23434593
- Tiparp (TCDD-inducible poly(ADP-ribose) polymerase): Tiparp<Gt(ROSA)79Sor>/Tiparp<Gt(ROSA)79Sor> PMID:17143286
- Myb (Myb proto-oncogene, transcription factor): Myb<boo>/Myb<boo> PMID:20610815
- Foxp3 (forkhead box P3): Foxp3<sf>/Y PMID:2053595
- Slc4a1 (solute carrier family 4 (anion exchanger), member 1): Slc4a1<tm1Llp>/Slc4a1<tm1Llp> PMID:8808627
- Spta1 (spectrin alpha, erythrocytic 1): Spta1<ihj>/Spta1<ihj>; Spta1<sph-3J>/Spta1<sph-3J> PMID:20056793; Spta1<sph-4J>/Spta1<sph-4J> PMID:20056793
- Asxl1 (ASXL transcriptional regulator 1): Asxl1<tm1.1Mjxu>/Asxl1<tm1.1Mjxu> PMID:24255920; Asxl1<tm1.1Mjxu>/Asxl1<+> PMID:24255920
- Jak2 (Janus kinase 2): Jak2<tm1.1Jlvl>/Jak2<tm1.1Jlvl> PMID:20472827
- Prdx1 (peroxiredoxin 1): Prdx1<tm1Rave>/Prdx1<tm1Rave> PMID:12891360

Identifier: MP:0005097
Synonyms: polychromasia
Parent terms: is a abnormal erythrocyte morphology
